Organism: Homo sapiens
Source: GenCC gene-disease validity submissions

Genes (1):
- DLX4 (distal-less homeobox 4): limited (autosomal dominant, Labcorp Genetics (formerly Invitae)) PMID:25954033 PMID:29738288; limited (autosomal dominant, PanelApp Australia) PMID:25954033 PMID:29738288

Disease: orofacial cleft 15
Identifier: MONDO:0014772
